IGF1R (insulin like growth factor 1 receptor)
Homo sapiens, KEA3, PhosphoNetworks.rawKSI library

Content: substrates found on protein microarrays (PhosphoNetworks)

Substrates (27):
- CSRP3 (cysteine and glycine rich protein 3)
- CTTN (cortactin)
- EIF4B (eukaryotic translation initiation factor 4B)
- EXOSC7 (exosome component 7)
- FAM110D (family with sequence similarity 110 member D)
- FIP1L1 (factor interacting with PAPOLA and CPSF1)
- FOXN3 (forkhead box N3)
- HLCS (holocarboxylase synthetase)
- KHDRBS2 (KH RNA binding domain containing, signal transduction associated 2)
- MTA1 (metastasis associated 1)
- NFATC4 (nuclear factor of activated T cells 4)
- OTUD7B (OTU deubiquitinase 7B)
- PAGE4 (PAGE family member 4)
- PDS5A (PDS5 cohesin associated factor A)
- POP7 (POP7 ribonuclease P/MRP subunit)
- RBM17 (RNA binding motif protein 17)
- RSBN1 (round spermatid basic protein 1)
- SOX10 (SRY-box transcription factor 10)
- SSX2 (SSX family member 2)
- STK16 (serine/threonine kinase 16)
- TBC1D10B (TBC1 domain family member 10B)
- UBXN1 (UBX domain protein 1)
- UHMK1 (U2AF homology motif kinase 1)
- VHL (von Hippel-Lindau tumor suppressor)
- WDR45B (WD repeat domain 45B)
- ZBTB47 (zinc finger and BTB domain containing 47)
- ZNF485 (zinc finger protein 485)
